# acetylcholine transport

Organism: Canis lupus familiaris
Source: Gene Ontology annotations
Aspect: biological process
Evidence codes: IEA electronic annotation

The directed movement of acetylcholine into, out of or within a cell, or between cells, by means of some agent such as a transporter or pore. Acetylcholine is an acetic acid ester of the organic base choline and functions as a neurotransmitter, released at the synapses of parasympathetic nerves and at neuromuscular junctions.

Genes annotated directly (2):
- SLC22A2 (solute carrier family 22 member 2): involved in, IEA
- SLC22A1 (solute carrier family 22 member 1): involved in, IEA

Further genes annotated to more specific terms (1):
- SLC18A3 (solute carrier family 18 member A3)

Identifier: GO:0015870
Parent terms: is a nitrogen compound transport; is a acetate ester transport
Child terms with annotated genes: acetylcholine uptake (1)
